# nephron epithelium morphogenesis

Organism: Mus musculus
Source: Gene Ontology annotations
Aspect: biological process
Evidence codes: IEA electronic annotation

The process in which the anatomical structures of the nephron epithelium are generated and organized. The nephron epithelium is a tissue that covers the surface of a nephron.

Genes annotated directly (2):
- Six1 (sine oculis-related homeobox 1): involved in, IEA
- Six2 (sine oculis-related homeobox 2): involved in, IEA

Further genes annotated to more specific terms (80):
Pkd2, Pbx1, Shh, Irx2, Npnt, Pax8, Greb1l, Hs3st3a1, Hey1, Hes5, Lama5, Tcf21, Nog, Dchs1, Fgf2, Kif26b, Mir216b, Pgf, Gata3, Tmem59l, Ctns, Lhx1, Hes1, Sall1, Dchs2,
Gdnf, Wnt1, Osr1, Klhl3, Agt, Wnt9b, Tacstd2, Dspp, Fgf1, Smo, Lzts2, Hnf1b, Hoxd11, Hoxa11, Timeless, Adamts16, Wnt4, Pspn, Wnt6, Bmp4, Bmp2, Cited1, Sox9, Bcl2, Lgr4,
Wt1, Mir217, Hs2st1, Ctnnbip1, Dlg1, Gpc3, Irx1, Ilk, Pax2, Pkd1, Cd44, Fat4, Gli3, Smad4, Eya1, Irx3, Ctnnb1, Myc, Foxd1, Gzf1, Fmn1, Commd5, Ptch1, Wnk4, Wnt11,
Sox8, Mir216a, Hs3st3b1, Fgf8, Grem1

Identifier: GO:0072088
Parent terms: is a morphogenesis of an epithelium; part of nephron epithelium development; part of nephron morphogenesis
Child terms with annotated genes: renal vesicle morphogenesis (12); nephron tubule morphogenesis (80)
